SETD2
Homo sapiens, miEAA, miRTarBase mature

microRNAs (15):
- hsa-miR-526b-3p
- hsa-miR-5702
- hsa-miR-4309
- hsa-miR-4726-3p
- hsa-miR-26a-5p
- hsa-miR-21-5p
- hsa-miR-106b-5p
- hsa-miR-1289
- hsa-miR-4294
- hsa-miR-3658
- hsa-miR-199a-5p
- hsa-miR-199b-5p
- hsa-miR-186-5p
- hsa-miR-3667-5p
- hsa-miR-3198
